Disease: Primary Hyperthyroidism
Species: Homo sapiens
Database: DisGeNET, all sources
UMLS: C3714618
Class: Disease or Syndrome

Score 0.3 or more (9):
- TSHR (thyroid stimulating hormone receptor)
- AQP1 (aquaporin 1 (Colton blood group))
- CAT (catalase)
- GPX1 (glutathione peroxidase 1)
- GSR (glutathione-disulfide reductase)
- PON1 (paraoxonase 1)
- SOD1 (superoxide dismutase 1)
- SOD2 (superoxide dismutase 2)
- CARTPT (CART prepropeptide)

Score below 0.1, mostly text-mined (1):
PTH
